Organism: Homo sapiens
Source: Harmonizome dataset Rummagene Transcription Factor Associations 2026
Set type: transcription factor
Association: gene-transcription factor associations from automated text-mining of biomedical literature
Measurement: association by text-mining

Genes (12):
- CFLAR (CASP8 and FADD like apoptosis regulator)
- HNRNPM (heterogeneous nuclear ribonucleoprotein M)
- DIABLO (diablo IAP-binding mitochondrial protein)
- ACIN1 (apoptotic chromatin condensation inducer 1)
- SRSF4 (serine and arginine rich splicing factor 4)
- SRSF3 (serine and arginine rich splicing factor 3)
- CPSF4 (cleavage and polyadenylation specific factor 4)
- HNRNPA3 (heterogeneous nuclear ribonucleoprotein A3)
- PARP2 (poly(ADP-ribose) polymerase 2)
- BCL2L11 (BCL2 like 11)
- SRSF1 (serine and arginine rich splicing factor 1)
- CPSF3 (cleavage and polyadenylation specific factor 3)

Gene list: PMC11887678-MOL2-19-741-s005.xlsx-NMYC_ChIP_primers-Gene_name_MYCN
Study: PMC11887678
